# epithelial cell proliferation involved in salivary gland morphogenesis

Organism: Mus musculus
Source: Gene Ontology annotations
Aspect: biological process
Evidence codes: IDA direct assay; IGI genetic interaction; IMP mutant phenotype

The multiplication or reproduction of epithelial cells of the submandibular salivary gland, resulting in the expansion of a cell population and the shaping of the gland.

Genes annotated directly (7):
- Tnf (tumor necrosis factor): acts upstream of or within, IDA PMID:11241200
- Fgf10 (fibroblast growth factor 10): acts upstream of or within, IGI with Fgfr2 PMID:15972105; IMP PMID:15972105
- Pdgfb (platelet derived growth factor subunit B): acts upstream of or within, IMP PMID:18559345
- Shh (sonic hedgehog signaling molecule): acts upstream of or within, IMP PMID:15042696
- Nkx3-1 (NK3 homeobox 1): acts upstream of or within, IMP PMID:10906459
- Il6 (interleukin 6): acts upstream of or within, IDA PMID:11275690
- Fgfr2 (fibroblast growth factor receptor 2): acts upstream of or within, IGI with Fgf10 PMID:15972105; IMP PMID:15972105

Identifier: GO:0060664
Parent terms: is a epithelial cell proliferation; part of salivary gland morphogenesis
